Organism: Mus musculus
Source: Mouse Genome Informatics, Mammalian Phenotype annotations of single-gene genotypes

Genes whose perturbation gives this phenotype (8):
- Cdkn1a (cyclin dependent kinase inhibitor 1A): Cdkn1a<tm1Tyj>/Cdkn1a<tm1Tyj> PMID:11507077
- Chek2 (checkpoint kinase 2): Chek2<tm1Nmt>/Chek2<tm1Nmt> PMID:12356735
- Dino (damage induced long noncoding RNA): Dino<tm1.1Hyc>/Dino<tm1.1Hyc> PMID:27668660
- Ip6k2 (inositol hexaphosphate kinase 2): Ip6k2<tm1Dlin>/Ip6k2<tm1Dlin> PMID:19430495
- Mdm2 (MDM2 proto-oncogene): Mdm2<tm2.1Snj>/Mdm2<tm2.1Snj> PMID:22624716
- Mdm4 (MDM4 regulator of p53): Mdm4<tm1.1Wahl>/Mdm4<tm1.1Wahl> PMID:19573810
- Pmaip1 (phorbol-12-myristate-13-acetate-induced protein 1): Pmaip1<tm1Ttg>/Pmaip1<tm1Ttg> PMID:12952892
- Trp53 (transformation related protein 53): Trp53<tm1Tyj>/Trp53<tm1Tyj> PMID:25512531

Phenotype: decreased mortality induced by ionizing radiation
reduced sensitivity to lethal doses of ionizing radiation such as ultraviolet light, X-rays, or gamma rays
Identifier: MP:0003010
Synonyms: reduced mortality induced by ionizing radiation
Parent terms: is a decreased susceptibility to induced morbidity/mortality; is a abnormal mortality induced by ionizing radiation
